Organism: Mus musculus
Source: miEAA, miRTarBase mature

microRNAs (28):
mmu-miR-1195, mmu-miR-1199-5p, mmu-miR-129-5p, mmu-miR-132-3p, mmu-miR-139-3p, mmu-miR-139-5p, mmu-miR-1897-5p, mmu-miR-212-3p, mmu-miR-298-5p, mmu-miR-3057-5p, mmu-miR-3089-5p, mmu-miR-3102-5p, mmu-miR-3110-5p, mmu-miR-323-5p, mmu-miR-34a-5p, mmu-miR-34b-5p, mmu-miR-34c-5p, mmu-miR-449a-5p, mmu-miR-449b, mmu-miR-449c-5p, mmu-miR-5107-5p, mmu-miR-5125, mmu-miR-5135, mmu-miR-665-3p, mmu-miR-692,
mmu-miR-709, mmu-miR-759, mmu-miR-804

microRNA set: Sco1
